Organism: Mus musculus
Source: MSigDB 2026.2.Mm, Mammalian Phenotype Ontology

Members (713):
A1cf, Aatf, Ackr4, Actn2, Adamts7, Aebp1, Agap2, Ager, Ahctf1, Ahnak, Aktip, Alg2, Anxa1, Apex2, Arb2a, Arhgap1, Arhgef1, Arhgef6, Arid2, Atf4, Atf6, Atm, Atmin, Atr, Babam2,
Barx1, BC004004, Bcl10, Bcl2, Bcl2l1, Bcl3, Bcl6, Bcl6b, Bclaf1, Bhlhe40, Bhlhe41, Birc6, Blnk, Bmi1, Bmp10, Bmpr1a, Bmpr1b, Borcs6, Bptf, Brca1, Brca2, Brd2, Brip1, Btk, Btla,
Btrc, Bub1, C1qbp, C3, Cacfd1, Cacna1d, Cadm1, Calcrl, Card11, Carmil2, Casz1, Cav1, Cbx2, Ccdc134, Ccdc6, Ccdc88b, Ccl5, Ccn2, Ccnd3, Ccndbp1, Ccnf, Ccr2, Ccr5, Cd19, Cd22,
Cd226, Cd247, Cd28, Cd2ap, Cd34, Cd4, Cd44, Cd48, Cd5, Cd59a, Cd6, Cd74, Cd79a, Cd79b, Cd80, Cd81, Cd83, Cd86, Cdc20, Cdc45, Cdc73, Cdk11b, Cdk19, Cdk2, Cdk5rap3,
Cdk6, Cdkn1b, Cdx2, Cebpa, Cebpb, Cep135, Cep55, Cert1, Chd7, Chek1, Chi3l1, Chmp1a, Chordc1, Cib1, Ciita, Cilk1, Cirbp, Clec1a, Clec4d, Clpp, Col2a1, Colgalt1, Comp, Cops2, Cops5,
Coq7, Coro1a, Cpeb3, Crh, Cripto, Crlf2, Crybb2, Cspg4, Ctc1, Cthrc1, Ctnnd1, Cul4b, Cux2, Cuzd1, Cx3cr1, Cxcl10, Cybb, Cyp2c23, Dab2, Dach1, Dapp1, Dbnl, Dcbld2, Dclre1a, Dclre1c,
Dcun1d1, Ddr2, Ddx11, Dennd1a, Dgat1, Dhps, Diaph1, Dido1, Dkc1, Dnm1l, Dnmt1, Dock8, Dot1l, Dph1, Dsg2, Dusp1, Dusp10, Dusp22, E2f1, E2f3, Ecsit, Eif3e, Eif5a, Eloa, Elof1,
Emg1, Enpp2, Ep300, Ephb6, Erap1, Ercc1, Ercc6l, Eri1, Ets1, Eya1, Ezh2, Fah, Fam120b, Fat4, Fblim1, Fbxo22, Fcer1g, Fen1, Fendrr, Fermt1, Fgf16, Fgf4, Fgf9, Fgfr3, Fgfrl1,
Fhl2, Fli1, Flvcr2, Fn1, Fndc3b, Fntb, Foxd3, Foxf1, Foxl2, Foxm1, Fxn, Fyb1, Fyn, Fzd9, Fzr1, G3bp1, G6pc2, Gadd45gip1, Gas2l3, Gas6, Gata4, Gata6, Gclc, Gcn1, Gfer,
Ggct, Gimap5, Gins1, Gins4, Gipc1, Git1, Gja1, Gli2, Glrx, Glrx3, Gmnn, Gnb1, Gng5, Gnl3, Gnpnat1, Gpc6, Gpx1, Grb2, Gt(ROSA)26Sor, Gtf2i, Gys1, H2-DMa, H2ax, Hand1, Hat1,
Havcr2, Hcls1, Hdgfl2, Hells, Hhip, Hhipl1, Hipk2, Hipk3, Hprt1, Hr, Hrh1, Hsd17b12, Hspa5, Hspb1, Hspb7, Hspg2, Htr2b, Htt, Hus1, Icos, Id1, Id3, Ift27, Igf2bp1, Igfbp7,
Igha, Ighm, Ihh, Ikzf1, Ikzf4, Il10, Il15ra, Il17c, Il1r1, Il2, Il21r, Il23a, Il2rb, Il2rg, Il4ra, Il5ra, Il6ra, Impdh1, Inca1, Insm1, Irak4, Irf2, Irf4, Irs1, Irs2,
Itga11, Itgad, Itgal, Itgam, Itgb1, Itgb2, Itgb3, Itih5, Itk, Itln1, Jak3, Jun, Jund, Kank4, Kat2a, Kat8, Katnb1, Kdm6b, Kdm8, Kif14, Kif18a, Kitl, Klf5, Klf6, Kmt2a,
Kmt2c, Kras, Ksr1, Lat, Lats2, Lbr, Lck, Lcp2, Lep, Lepr, Lif, Lig1, Lig4, Lims1, Lin9, Lmna, Lmnb1, Lrfn2, Lrrc8a, Lrwd1, Ltb4r1, Ly86, Ly9, Ly96, Lyar,
Lyn, Lzts1, Mad2l1, Mad2l1bp, Mad2l2, Malt1, Map2k5, Map3k7, Map4k3, Mapk14, Mapk3, Mapk8, Mapk9, Mark2, Matn3, Mavs, Max, Mcm10, Mcm3, Mcm4, Mcm8, Mcm9, Mcrs1, Mdc1, Mdm2,
Mdm4, Med1, Med28, Med31, Metap2, Mgat3, Mif, Mis18a, Mmachc, Mmp13, Mmp14, Mmp19, Morf4l1, Mtdh, Mtnr1a, Mtor, Mus81, Mxra7, Myc, Mycn, Myd88, Myh10, Naca, Nbn, Ncapg2,
Nckap1l, Ncoa3, Ncoa4, Ncoa6, Neat1, Nedd4, Nfat5, Nfe2l2, Nfkb1, Nfkb2, Nfkbia, Nfkbid, Nkx2-5, Nkx3-2, Nlrp3, Nol3, Nos3, Nostrin, Notch2, Npffr2, Npm1, Nr1i2, Nrarp, Nrf1, Nrp2,
Ntan1, Ntrk2, Nudt7, Nup98, Oas2, Oga, P2rx2, Pa2g4, Pak1ip1, Pak4, Palb2, Parg, Parp1, Parp14, Patz1, Pax1, Pax3, Paxip1, Pbx1, Pdcd1, Pdcd1lg2, Pdgfrb, Pds5b, Peli1, Pelo,
Per2, Pgap3, Pgr, Phc2, Phf8, Phox2b, Pik3ap1, Pik3c3, Pik3ca, Pik3cb, Pik3cd, Pik3cg, Pik3r1, Pim2, Pkhd1, Pkp1, Plau, Plcg2, Plrg1, Pnkp, Pnp, Polb, Pold1, Pold3, Pole4,
Pot1a, Pou2af1, Pou3f3, Ppard, Ppm1d, Ppp1r13l, Ppp3ca, Ppp3cb, Ppp5c, Prdx1, Prkcb, Prkce, Prkch, Prkcq, Prkdc, Prmt5, Prmt6, Prox1, Prpf19, Psmb10, Psmd4, Psme3, Ptbp1, Ptger4, Ptges3,
Pthlh, Ptk2, Ptp4a2, Ptpmt1, Ptpn11, Ptpn9, Ptprc, Ptprcap, Pttg1, Pura, Pxdn, Pygo2, Rab10, Rac2, Rad50, Rad51, Rad54l2, Raf1, Rag2, Rap1a, Rapgef2, Rasgrp1, Rbm3, Rbpj, Rbx1,
Rcan1, Recql, Recql4, Reg2, Rel, Rela, Relb, Rheb, Rhoh, Rictor, Rif1, Ripk2, Rnaseh2b, Rnf7, Rnf8, Rora, Rpa1, Rpl29, Rptor, Rragc, Rras2, Runx3, Ruvbl1, Rxra, Sall4,
Sash3, Sbds, Sbno1, Scube2, Sdc2, Sel1l, Selenok, Sell, Sema4d, Serpina3g, Serpinb5, Sertad2, Sesn2, Setdb1, Sgpp2, Sh2d2a, Sh3bp2, Sh3pxd2b, Shh, Shmt2, Sirt2, Sirt6, Six1, Skap1, Skap2,
Skil, Skor2, Slc20a1, Slc26a2, Slc30a2, Slc35e1, Slc39a14, Slc7a11, Slfn2, Slk, Smad4, Smad7, Smarca5, Smarcal1, Smarcb1, Smarcd3, Smg1, Smg6, Snrnp40, Sod1, Sostdc1, Sp2, Spib, Sppl2a, Sprn,
Sprtn, Sptbn1, Srsf5, Ssbp3, St3gal2, Stag1, Stat3, Stat5a, Stat5b, Stat6, Stip1, Sucnr1, Sumo2, Suz12, Taf10, Taf4b, Tardbp, Tarm1, Tasp1, Tbx20, Tcof1, Ten1, Tent5c, Terc, Terf1,
Tert, Tespa1, Tex10, Tgfbr3, Tgif1, Thap11, Themis, Tiam1, Ticam1, Tifab, Tincr, Tirap, Tjp2, Tln2, Tlr2, Tlr4, Tlr7, Tlr9, Tnf, Tnfrsf13c, Tnfrsf1b, Tnfrsf4, Tnfsf13b, Tnfsf14, Tnfsf4,
Tnni2, Tnrc6a, Tns3, Top1mt, Topbp1, Topors, Tpt1, Traf6, Traip, Trap1, Trem2, Trp53, Trp53bp1, Trp63, Tsg101, Tsn, Tubgcp4, Tusc2, Txn1, Txnrd1, Txnrd2, Tyrobp, Ubc, Ube2n, Ube2o,
Ubr5, Uimc1, Unc93b1, Usp17lc, Utf1, Vav1, Vav2, Vdr, Vhl, Was, Wasl, Wdhd1, Wdr4, Wdr62, Wee1, Wipf1, Wnt2, Wnt6, Xbp1, Xrcc6, Ybx1, Ywhae, Yy1, Zap70, Zbtb17,
Zbtb7c, Zc3h4, Zcchc8, Zeb1, Zfp24, Zfp36l1, Zfp574, Zfp768, Zfp830, Zfp949, Zfyve16, Zmiz1, Zpr1

Gene set: MP_DECREASED_CELL_PROLIFERATION
reduction in the expansion rate of a cell population by cell division
Exact source: MP:0000352
